Adipose - Visceral (Omentum) Male 30-39
Homo sapiens, Enrichr library GTEx Tissues V8 2023

Set type: genes expressed above or below average in a tissue or tissue sample
Resource: https://gtexportal.org/home/

Up-regulated or higher (100):
ADAMTS1 ADAMTS4 ADAMTS9 ADIPOQ AGPAT2 AKAP12 APOLD1 AQP7 ARHGEF15 ATP1B3 BDKRB2 BTNL9 C2orf66 CCDC71L CCL2 CCNL1 CD300LG CD36 CD93 CDC42EP2 CDC42EP4 CDKN1A CH25H CHD1 CIDEA
CIDEC CPSF4L CTSL CXCL2 DCUN1D3 DLC1 DUSP6 FABP4 FAM110D FAM89A FASN FOSB FOSL1 GFPT2 GHR GPBAR1 GPIHBP1 GPR4 HAS1 IL10 IL6 ITLN1 KDM6B KIAA0040 LGALS12
LIPA LPL MAFF MAP3K8 MCL1 MEDAG MMP19 MT1A MT1E MT1M MT2A MYC NEURL2 NMB NOCT OR2B11 OR52N1 OR52N5 PIM1 PLAU PNP PNPLA2 PPARG PPP1R15B PRKAR2B
PROKR1 PRRT4 RASD1 RDH10 RDH5 SELE SERTAD1 SLC19A2 SLC25A25 SLC25A44 SLC30A1 SLC7A10 SMIM3 SNAI1 SOCS3 SOX17 SOX7 SPAAR SPSB1 THBD TIMP4 TM4SF1 TMEM132C TMEM88 TRIB1
